Inositol 1,4,5-trisphosphate receptor (ITPR)
Therapeutic Target Database, successful target

Gene: ITPR1; ITPR2; ITPR3
Synonyms: InsP3R; InsP3 receptor; IP3R; IP3 receptor
Function: Intracellular channel that mediates calcium release from the endoplasmic reticulum following stimulation by inositol 1,4,5-trisphosphate.

Drugs by highest clinical status
Approved: Nitroprusside (antagonist)
Investigative: ADENOPHOSTIN A (inhibitor); 5'-Deoxy-5'-phenyladenophostin A (inhibitor); D-myo-inositol 1,4,5-trisphosphate (inhibitor)
